Organism: Macaca mulatta
Source: Gene Ontology annotations
Aspect: molecular function
Evidence codes: IBA biological aspect of ancestor; IEA electronic annotation; ISS sequence or structural similarity

Genes annotated directly (5):
- A0A5F8ADS5: contributes to, IEA
- JCHAIN (joining chain of multimeric IgA and IgM): contributes to, IEA
- PITPNA (phosphatidylinositol transfer protein alpha): enables, IEA; IBA
- PITPNM1 (phosphatidylinositol transfer protein membrane associated 1): enables, IEA; IBA
- RPE65 (retinoid isomerohydrolase RPE65): enables, ISS

Genes annotated directly: enables, IBA; IEA (4):
CETP, GPR119, PCTP, PITPNB

Genes annotated directly: enables, IBA (6):
- PCYT1B (phosphate cytidylyltransferase 1B, choline)
- PCYT1A (phosphate cytidylyltransferase 1A, choline)
- ESYT3 (extended synaptotagmin 3)
- ESYT1 (extended synaptotagmin 1)
- ESYT2 (extended synaptotagmin 2)
- PITPNM2 (phosphatidylinositol transfer protein membrane associated 2)

Genes annotated directly: enables, IEA (11):
ABCA1, APOA2, APOA4, APOA5, CHMP2A, GPR12, NF1, PLTP, RASGRP1, SCARB2, VDAC2

GO term: phosphatidylcholine binding
Binding to a phosphatidylcholine, a glycophospholipid in which a phosphatidyl group is esterified to the hydroxyl group of choline.
Identifier: GO:0031210
Parent terms: is a phospholipid binding; is a cation binding; is a quaternary ammonium group binding
